# ZNF541 (zinc finger protein 541)

Organism: Homo sapiens
Source: ChEA3 tissue library, lung
Content: genes co-expressed with the factor in samples of this tissue

Co-expressed genes (300):
FABP3P2 RP11-613E4.5 C16orf78 CICP13 TRIM60P15 ZNF646P1 OR7E160P UQCRC2P1 OR2AP1 RP11-534I8.1 RP11-402P6.2 KLK15 RP11-366M4.19 RP11-342M1.6 OR5T3 PDHA2 OR2T6 OR6C3 LIPT1P1 USP17L27 USP17L28 USP17L29 USP17L30 MTND1P28 LYPLA1P1
AC090954.5 MAGEE2 SSX8P B3GALNT2P1 P2RY10BP RP11-344N17.9 FMO10P GLUD1P9 C11orf40 AP000403.3 RP11-88L20.1 FATE1 AC005255.6 RPSAP68 HIRAP1 PCNAP1 RP11-534P19.1 C1QL1P1 OR51L1 RP11-179G8.1 RP11-282M24.1 LONRF2P2 AC136352.1 KRTAP25-1 RP11-344N17.11
NDUFS5P4 IQCF4P RP11-16P20.2 RP11-768G3.1 PIGPP4 MTND3P13 KRT125P RP11-314A15.3 RP11-501H19.2 MAPRE1P3 RP11-168P6.2 SNX18P5 RP11-182E14.1 RP4-591B8.3 CKS1BP5 ABCD1P2 CTD-2613O8.1 FAM8A6P ABHD17AP9 OR11H2 FTHL17 SAGE3P RP11-959I15.1 MARK2P13 RP11-59D5__B.3
FOLH1B RP11-382M14.1 SLC20A1P3 RP3-431A14.4 KCTD9P6 ABCB10P3 VN2R3P RP11-468N14.5 BTF3P14 DUX4L33 GUCY2F RP11-399F4.1 OR6B3 FAM24A ACTL9 RPL32P35 OPN1MW3 KYNUP2 MED15P8 CTD-2014B16.1 DNAJB8 PCBP2P3 RP11-560G2.2 PRR35 RP11-126O22.9
RPSAP34 HNRNPA1P9 GFRA4 USP17L4 IFNA16 RP11-309P22.1 RP11-626K17.5 RP11-1042B17.2 OR4K15 CH17-184J24.1 NUTF2P7 AC018880.1 THEMIS3P SLC22A12 HSD3BP2 MIOXP1 MRPS15P1 RP11-334E6.4 DUX4L34 SLC34A1 RP11-365D23.4 PPIAP17 OR4F7P MAPK6P4 AC018892.9
RP11-667M19.5 RPL35P6 CROCCP1 PSKH2 USP17L24 USP17L25 USP17L26 SPRR2B OR2F2 TMEM174 BRS3 GARIN3 RP11-433P17.1 OR10G6 POM121L3P CICP5 OR52N3P OR13A1 GOLGA8EP OR2AG1 RP11-104H15.12 AC092638.1 CEACAMP1 RNF152P1 MTND4P27
RP11-380I10.3 TUBB4BP5 ZNF114P1 RP11-390F10.3 FAM90A18 FAM90A19 RP11-326A19.2 PRAMEF15 SUPT20HL2 OR5B19P RP11-696L21.2 SPATA31F2P RPL19P18 WBP1LP11 SPO11 RP11-445P17.5 ARL2BPP8 GUCY2GP CTC-499B15.1 RP11-372K20.1 FTLP13 PRAMEF34P RP11-589N15.1 RP11-684B2.5 VN1R36P
OR5B3 FKBP4P1 GAS2L1P1 PRAMEF22 OR14C36 PCNPP2 RP11-529A4.15 TRIM64DP TMEM89 OR51I2 RP11-192B18.1 KRT8P26 CH507-254M2.5 RP11-288D15.1 OR4L1 OR10G4 FEM1AP2 FAM166AP6 CICP20 EI24P3 OR2T12 RPL5P27 KRTAP8-3P MARVELD2 OR8K4P
RP11-746P2.6 CST9 RP13-147D17.1 TMPRSS11GP RP5-998G20.1 RP13-539F13.2 RP11-325M4.2 MTND1P24 BPIFB6 CT47B1 NXPE2P1 RP11-101E19.8 OR8A2P KRT18P54 RP11-380D15.2 NODAL ITIH6 MTND5P35 OR5BM1P MTND4P5 OR7G2 RP11-955H22.4 OR6C1 RP4-669B10.6 DUX4L28
SBF1P1 RPL9P15 RAD54L2 TFDP3 KRTAP9-12P WIZP1 SLC25A6P5 OR8K5 ZNF479 RP11-536C10.21 XXBAC-BPG111L9.8 OR4C15 MTND2P40 SPATA31A6 RP1-20N18.10 RP11-30H9.1 DEFB132 CTD-2533G20.1 TRIM49B FNDC7 OR3D1P OR5H1 LA16C-60G3.6 GSX1 NTMT2
SPATA31D5P STRCP1 OACYLP AC106883.1 PSG3 AGGF1P3 TPM3P3 TMEM82 RP11-331F4.4 HMGN1P2 RP11-304C12.4 OR5BB1P POM121L1P DSPP PAWRP1 POU5F1P2 GRAMD4P8 SNX18P4 ELOA3DP MIPEPP1 RP11-548K12.5 RP11-54P19.1 IL17REL REXO1L3P AVPR1B
RP11-160C18.2 C1QBPP1 VN1R28P RP11-545E8.1 PAIP1P1 RP4-718P11.1 PATE1 VN1R13P ABC9-43961700F1.1 CICP11 RP11-434H6.2 KRTAP6-3 OR4E1 BX842568.2 MTHFD2P6 PABPC1P8 AC079112.1 AGGF1P7 AC092641.2 SLC22A6 OR5BN2P NPAP1P6 RPL7P22 NAMPTP2 HDGFL1
